# Atypical dentin dysplasia due to SMOC2 deficiency ORPHA:314721

Organism: Homo sapiens
Source: Enrichr library Orphanet Augmented 2021
Set type: genes associated with a disease
Resource: http://www.orphadata.org/

Genes (101):
- CGNL1 (cingulin like 1)
- CYYR1 (cysteine and tyrosine rich 1)
- OR51E1 (olfactory receptor family 51 subfamily E member 1)
- LRATD1 (LRAT domain containing 1)
- EDNRA (endothelin receptor type A)
- ANGPTL2 (angiopoietin like 2)
- COL16A1 (collagen type XVI alpha 1 chain)
- FGF10 (fibroblast growth factor 10)
- RGS5 (regulator of G protein signaling 5)
- ENTREP1 (endosomal transmembrane epsin interactor 1)
- CCL21 (C-C motif chemokine ligand 21)
- C7 (complement C7)
- SHC2 (SHC adaptor protein 2)
- NOTCH3 (notch receptor 3)
- ENPEP (glutamyl aminopeptidase)
- CRYAB (crystallin alpha B)
- DPT (dermatopontin)
- PTH1R (parathyroid hormone 1 receptor)
- KCNJ8 (potassium inwardly rectifying channel subfamily J member 8)
- DCN (decorin)
- RARRES2 (retinoic acid receptor responder 2)
- C1QTNF5 (C1q and TNF related 5)
- ITIH5 (inter-alpha-trypsin inhibitor heavy chain 5)
- ID4 (inhibitor of DNA binding 4)
- CXCL14 (C-X-C motif chemokine ligand 14)
- IGFBP5 (insulin like growth factor binding protein 5)
- SPARCL1 (SPARC like 1)
- CAPN6 (calpain 6)
- RAI2 (retinoic acid induced 2)
- ADCY5 (adenylate cyclase 5)
- CDH5 (cadherin 5)
- CLEC14A (C-type lectin domain containing 14A)
- ZNF423 (zinc finger protein 423)
- POSTN (periostin)
- MAOB (monoamine oxidase B)
- DES (desmin)
- PCDHB4 (protocadherin beta 4)
- FMOD (fibromodulin)
- APLNR (apelin receptor)
- ANO1 (anoctamin 1)
- KDR (kinase insert domain receptor)
- GJA4 (gap junction protein alpha 4)
- FRZB (frizzled related protein)
- SULF1 (sulfatase 1)
- SLCO2A1 (solute carrier organic anion transporter family member 2A1)
- FHL5 (four and a half LIM domains 5)
- ADRA2A (adrenoceptor alpha 2A)
- LDB2 (LIM domain binding 2)
- COL1A2 (collagen type I alpha 2 chain)
- RAMP3 (receptor activity modifying protein 3)
- FAM13C (family with sequence similarity 13 member C)
- MYH14 (myosin heavy chain 14)
- MXRA5 (matrix remodeling associated 5)
- CYP4X1 (cytochrome P450 family 4 subfamily X member 1)
- RCAN2 (regulator of calcineurin 2)
- BOC (BOC cell adhesion associated, oncogene regulated)
- LUM (lumican)
- DACT2 (dishevelled binding antagonist of beta catenin 2)
- CXCL12 (C-X-C motif chemokine ligand 12)
- RAMP2 (receptor activity modifying protein 2)
- NTRK2 (neurotrophic receptor tyrosine kinase 2)
- TMEM132C (transmembrane protein 132C)
- COL3A1 (collagen type III alpha 1 chain)
- FNDC1 (fibronectin type III domain containing 1)
- HEPH (hephaestin)
- FIBIN (fin bud initiation factor homolog)
- SORBS1 (sorbin and SH3 domain containing 1)
- NPNT (nephronectin)
- LMOD1 (leiomodin 1)
- FMO2 (flavin containing dimethylaniline monoxygenase 2)
- CPXM2 (carboxypeptidase X, M14 family member 2)
- SMOC2 (SPARC related modular calcium binding 2)
- APOD (apolipoprotein D)
- PARD3B (par-3 family cell polarity regulator beta)
- KIAA1217 (KIAA1217)
- COL14A1 (collagen type XIV alpha 1 chain)
- MFAP4 (microfibril associated protein 4)
- RASL12 (RAS like family 12)
- ISLR (immunoglobulin superfamily containing leucine rich repeat)
- SFRP2 (secreted frizzled related protein 2)
- TRIL (TLR4 interactor with leucine rich repeats)
- ADGRF5 (adhesion G protein-coupled receptor F5)
- PDZRN3 (PDZ domain containing ring finger 3)
- PGR (progesterone receptor)
- SOD3 (superoxide dismutase 3)
- AQP1 (aquaporin 1 (Colton blood group))
- HMCN2 (hemicentin 2)
- SELENOP (selenoprotein P)
- EFS (embryonal Fyn-associated substrate)
- COX4I2 (cytochrome c oxidase subunit 4I2)
- CCDC3 (coiled-coil domain containing 3)
- SCN4B (sodium voltage-gated channel beta subunit 4)
- CPE (carboxypeptidase E)
- ASPN (asporin)
- BGN (biglycan)
- CILP (cartilage intermediate layer protein)
- FREM1 (FRAS1 related extracellular matrix 1)
- PLA2G2A (phospholipase A2 group IIA)
- APCDD1 (APC down-regulated 1)
- COL21A1 (collagen type XXI alpha 1 chain)
- VWA1 (von Willebrand factor A domain containing 1)
